Disease: congenital stationary night blindness 1H
Species: Saccharomyces cerevisiae S288C
Database: Alliance of Genome Resources disease annotations
Description: A congenital stationary night blindness characterized by autosomal recessive inheritance that has material basis in homozygous or compound heterozygous mutation in the GNB3 gene on chromosome 12p13.
Identifier: DOID:0110866
Synonyms: congenital stationary night blindness type 1H; CSNB1H
Parent terms: is a congenital stationary night blindness; is a autosomal recessive disease
Evidence codes: IEA electronic annotation

Associated genes (1):
- STE4 (G protein subunit beta): implicated via orthology, IEA based on GNB3 (Hsa)
